Gene set: PMC9499870-43018 2022 431 MOESM3 ESM.xlsx-Supplemental Table 7-Supplemental Table 7 AR Score And Lineage Specific Signatures Gene Lists AR
Species: Homo sapiens
Database: Enrichr library Rummagene transcription factors
Study: PMC9499870
Set type: gene sets mined from supplementary tables of open-access papers
Resource: https://rummagene.com/

Genes (17):
- FKBP5 (FKBP prolyl isomerase 5)
- PMEPA1 (prostate transmembrane protein, androgen induced 1)
- NKX3-1 (NK3 homeobox 1)
- ZBTB10 (zinc finger and BTB domain containing 10)
- TMPRSS2 (transmembrane serine protease 2)
- KLK1 (kallikrein 1)
- MED28 (mediator complex subunit 28)
- MAF (MAF bZIP transcription factor)
- EAF2 (ELL associated factor 2)
- ELL2 (elongation factor for RNA polymerase II 2)
- ADAM7 (ADAM metallopeptidase domain 7)
- PTGER4 (prostaglandin E receptor 4)
- CENPN (centromere protein N)
- HERC3 (HECT and RLD domain containing E3 ubiquitin protein ligase 3)
- GNMT (glycine N-methyltransferase)
- NNMT (nicotinamide N-methyltransferase)
- MPHOSPH9 (M-phase phosphoprotein 9)
